GO term: phosphatase binding
Species: Homo sapiens
Database: Gene Ontology annotations
Description: Binding to a phosphatase.
Identifier: GO:0019902
Parent terms: is a enzyme binding
Child terms with annotated genes: protein phosphatase binding (147)
Aspect: molecular function
Evidence codes: EXP inferred from experiment; IBA biological aspect of ancestor; IDA direct assay; IEA electronic annotation; IPI physical interaction; ISS sequence or structural similarity; NAS non-traceable author statement

Genes annotated directly (46):
- SYTL2 (synaptotagmin like 2): enables, IDA PMID:19389623
- CHCHD3 (coiled-coil-helix-coiled-coil-helix domain containing 3): enables, IDA PMID:19389623
- SFI1 (SFI1 centrin binding protein): enables, IDA PMID:19389623; IBA
- SIGLEC11 (sialic acid binding Ig like lectin 11): enables, IPI with PTPN6, PTPN11 PMID:11986327
- TRPC4AP (transient receptor potential cation channel subfamily C member 4 associated protein): enables, IDA PMID:19389623; IBA
- MAST2 (microtubule associated serine/threonine kinase 2): enables, IPI with PTEN PMID:10646847
- SMAD2 (SMAD family member 2): enables, IPI with PPM1A PMID:16751101
- TSC2 (TSC complex subunit 2): enables, IDA PMID:19389623
- SAXO4 (stabilizer of axonemal microtubules 4): enables, IDA PMID:19389623; IBA
- NHERF2 (NHERF family PDZ scaffold protein 2): enables, IPI with PTEN PMID:16456542
- RCAN3 (regulator of calcineurin 3): enables, IPI with PPP3CA PMID:26248042
- PPP3R1 (protein phosphatase 3 regulatory subunit B, alpha): enables, IPI with PPP3CB PMID:26794871; IPI with PPP3CA PMID:27974827; IBA; IEA
- CSRNP2 (cysteine and serine rich nuclear protein 2): enables, IDA PMID:19389623
- NHERF1 (NHERF family PDZ scaffold protein 1): enables, IPI with PTEN PMID:16456542; IEA
- CNST (consortin, connexin sorting protein): enables, IDA PMID:19389623
- SH2D4A (SH2 domain containing 4A): enables, IDA PMID:19389623
- TERF2IP (TERF2 interacting protein): enables, IPI with PTP4A3 PMID:23178297
- CTSC (cathepsin C): enables, IEA; ISS PMID:18307834
- MAPK1 (mitogen-activated protein kinase 1): enables, IPI with PTPRJ PMID:19494114; IEA
- ELL (elongation factor for RNA polymerase II): enables, IDA PMID:19389623
- WNK1 (WNK lysine deficient protein kinase 1): enables, IDA PMID:19389623
- MAPK3 (mitogen-activated protein kinase 3): enables, IPI with PTPRJ PMID:19494114; IEA
- DLG1 (discs large MAGUK scaffold protein 1): enables, IPI with PTEN PMID:10646847
- CTNNB1 (catenin beta 1): enables, IPI with PTEN (part of endothelial cell) PMID:20123964
- SPTBN4 (spectrin beta, non-erythrocytic 4): enables, IPI with PTPRN PMID:11086001
- NFATC2 (nuclear factor of activated T cells 2): enables, IPI with PPP3CA PMID:26248042
- DLG3 (discs large MAGUK scaffold protein 3): enables, IDA PMID:19389623
- CEP192 (centrosomal protein 192): enables, IDA PMID:19389623
- SH3RF2 (SH3 domain containing ring finger 2): enables, IDA PMID:19389623
- PPP3R2 (protein phosphatase 3 regulatory subunit B, beta): enables, IBA
- CRY1 (cryptochrome circadian regulator 1): enables, IPI with PPP5C PMID:9383998; IEA
- MAGI2 (membrane associated guanylate kinase, WW and PDZ domain containing 2): enables, IPI with PTEN PMID:10760291
- CARHSP1 (calcium regulated heat stable protein 1): enables, NAS PMID:12801884
- SMAD3 (SMAD family member 3): enables, IPI with PPM1A PMID:16751101
- SPRED1 (sprouty related EVH1 domain containing 1): enables, IDA PMID:19389623
- PPP1R11 (protein phosphatase 1 regulatory inhibitor subunit 11): enables, EXP (has input UniProtKB:P01099) PMID:9843442; IPI with UniProtKB:P01099 PMID:9843442
- PPP1R27 (protein phosphatase 1 regulatory subunit 27): enables, IDA PMID:19389623; IBA
- CRY2 (cryptochrome circadian regulator 2): enables, IPI with PPP5C PMID:9383998; IEA
- PVRIG (PVR related immunoglobulin domain containing): enables, IPI with PTPN6, PTPN11, INPP5D PMID:26755705
- FCRL3 (Fc receptor like 3): enables, IPI with PTPN6, PTPN11, INPP5D PMID:19843936; IEA
- SIGLEC10 (sialic acid binding Ig like lectin 10): enables, IPI with PTPN6 PMID:12163025
- SH3YL1 (SH3 and SYLF domain containing 1): enables, IDA PMID:21624956
- PTPA (protein phosphatase 2 phosphatase activator): enables, IDA PMID:16916641
- FCRL6 (Fc receptor like 6): enables, IPI with INPPL1 PMID:20933011; IPI with INPP5D PMID:20933011
- DZIP3 (DAZ interacting zinc finger protein 3): enables, IDA PMID:19389623
- CTNND1 (catenin delta 1): enables, IPI with PLPP3 PMID:20123964

Genes annotated directly: enables, IEA (7):
SBF2 PPP1R18 TPRN SYK PPP1R35 PPARA PPP1R36

Further genes annotated to more specific terms (141):
- SLC9A1 (solute carrier family 9 member A1)
- PDLIM4 (PDZ and LIM domain 4)
- NFATC1 (nuclear factor of activated T cells 1)
- LILRB1 (leukocyte immunoglobulin like receptor B1)
- STAU1 (staufen double-stranded RNA binding protein 1)
- CACNG8 (calcium voltage-gated channel auxiliary subunit gamma 8)
- KIF3A (kinesin family member 3A)
- GHR (growth hormone receptor)
- GRIN3A (glutamate ionotropic receptor NMDA type subunit 3A)
- HSP90AA1 (heat shock protein 90 alpha family class A member 1)
- EGFR (epidermal growth factor receptor)
- LCK (LCK proto-oncogene, Src family tyrosine kinase)
- PXN (paxillin)
- PIK3R2 (phosphoinositide-3-kinase regulatory subunit 2)
- PPP6R1 (protein phosphatase 6 regulatory subunit 1)
- STX17 (syntaxin 17)
- CLEC12B (C-type lectin domain family 12 member B)
- CDC27 (cell division cycle 27)
- MFHAS1 (multifunctional ROCO family signaling regulator 1)
- ANAPC4 (anaphase promoting complex subunit 4)
- PABIR1 (PP2A Aalpha (PPP2R1A) and B55A (PPP2R2A) interacting phosphatase regulator 1)
- PPME1 (protein phosphatase methylesterase 1)
- DLG4 (discs large MAGUK scaffold protein 4)
- JAK1 (Janus kinase 1)
- IKBKE (inhibitor of nuclear factor kappa B kinase subunit epsilon)
- DAB2IP (DAB2 interacting protein)
- HSP90B1 (heat shock protein 90 beta family member 1)
- SOD1 (superoxide dismutase 1)
- STAT6 (signal transducer and activator of transcription 6)
- SPHK1 (sphingosine kinase 1)
- KIFAP3 (kinesin associated protein 3)
- ANAPC5 (anaphase promoting complex subunit 5)
- STRN3 (striatin 3)
- JUP (junction plakoglobin)
- LILRB2 (leukocyte immunoglobulin like receptor B2)
- FBXL2 (F-box and leucine rich repeat protein 2)
- CTTNBP2NL (CTTNBP2 N-terminal like)
- IRS2 (insulin receptor substrate 2)
- ENSA (endosulfine alpha)
- MYOZ2 (myozenin 2)
- CDKN1B (cyclin dependent kinase inhibitor 1B)
- CDH5 (cadherin 5)
- BCL2 (BCL2 apoptosis regulator)
- PPP6R2 (protein phosphatase 6 regulatory subunit 2)
- ADISSP (adipose secreted signaling protein)
- VRK3 (VRK serine/threonine kinase 3)
- PPP1R3A (protein phosphatase 1 regulatory subunit 3A)
- SHOC2 (SHOC2 leucine rich repeat scaffold protein)
- AMBRA1 (autophagy and beclin 1 regulator 1)
- CD33 (CD33 molecule)
- PTK2 (protein tyrosine kinase 2)
- PPP1R3E (protein phosphatase 1 regulatory subunit 3E)
- GRB2 (growth factor receptor bound protein 2)
- MYO16 (myosin XVI)
- STAT3 (signal transducer and activator of transcription 3)
- TRAF3 (TNF receptor associated factor 3)
- MASTL (microtubule associated serine/threonine kinase like)
- TBK1 (TANK binding kinase 1)
- IQGAP1 (IQ motif containing GTPase activating protein 1)
- TP53 (tumor protein p53)
- ITGA1 (integrin subunit alpha 1)
- CSF1R (colony stimulating factor 1 receptor)
- AKAP11 (A-kinase anchoring protein 11)
- SNX3 (sorting nexin 3)
- ANAPC7 (anaphase promoting complex subunit 7)
- RACK1 (receptor for activated C kinase 1)
- PPP1R3C (protein phosphatase 1 regulatory subunit 3C)
- CD22 (CD22 molecule)
- PPP2R2A (protein phosphatase 2 regulatory subunit Balpha)
- SIRPA (signal regulatory protein alpha)
- PPP1R3F (protein phosphatase 1 regulatory subunit 3F)
- CDH2 (cadherin 2)
- PPP3CB (protein phosphatase 3 catalytic subunit beta)
- PHACTR4 (phosphatase and actin regulator 4)
- ARPP19 (cAMP regulated phosphoprotein 19)
- PPP1CA (protein phosphatase 1 catalytic subunit alpha)
- SLC6A3 (solute carrier family 6 member 3)
- MAPK14 (mitogen-activated protein kinase 14)
- MAPK8 (mitogen-activated protein kinase 8)
- VCP (valosin containing protein)
- STYXL1 (serine/threonine/tyrosine interacting like 1)
- HSF4 (heat shock transcription factor 4)
- GNA12 (G protein subunit alpha 12)
- STRN4 (striatin 4)
- ANKLE2 (ankyrin repeat and LEM domain containing 2)
- PPP1R15B (protein phosphatase 1 regulatory subunit 15B)
- PTPN1 (protein tyrosine phosphatase non-receptor type 1)
- KCNQ1 (potassium voltage-gated channel subfamily Q member 1)
- ADCY8 (adenylate cyclase 8)
- PPP1R3D (protein phosphatase 1 regulatory subunit 3D)
- AP3B1 (adaptor related protein complex 3 subunit beta 1)
- DYNLT4 (dynein light chain Tctex-type 4)
- PPP1R15A (protein phosphatase 1 regulatory subunit 15A)
- CSK (C-terminal Src kinase)
- FOXO1 (forkhead box O1)
- PPP1CC (protein phosphatase 1 catalytic subunit gamma)
- FCRL2 (Fc receptor like 2)
- GTF2F1 (general transcription factor IIF subunit 1)
- FLT4 (fms related receptor tyrosine kinase 4)
- MTMR3 (myotubularin related protein 3)
- JAK3 (Janus kinase 3)
- MTMR4 (myotubularin related protein 4)
- EIF2AK3 (eukaryotic translation initiation factor 2 alpha kinase 3)
- SMG7 (SMG7 nonsense mediated mRNA decay factor)
- PPP1R3B (protein phosphatase 1 regulatory subunit 3B)
- MARK3 (microtubule affinity regulating kinase 3)
- CADM4 (cell adhesion molecule 4)
- YWHAZ (tyrosine 3-monooxygenase/tryptophan 5-monooxygenase activation protein zeta)
- ATP2B4 (ATPase plasma membrane Ca2+ transporting 4)
- MAP2K7 (mitogen-activated protein kinase kinase 7)
- FER (FER tyrosine kinase)
- LILRB4 (leukocyte immunoglobulin like receptor B4)
- SMTNL1 (smoothelin like 1)
- YWHAE (tyrosine 3-monooxygenase/tryptophan 5-monooxygenase activation protein epsilon)
- ANK1 (ankyrin 1)
- CFL1 (cofilin 1)
- MET (MET proto-oncogene, receptor tyrosine kinase)
- MAPT (microtubule associated protein tau)
- MTMR9 (myotubularin related protein 9)
- PPP6R3 (protein phosphatase 6 regulatory subunit 3)
- TRAF2 (TNF receptor associated factor 2)
- NEK2 (NIMA related kinase 2)
- LGALS3 (galectin 3)
- SMG5 (SMG5 nonsense mediated mRNA decay factor)
- BOD1 (biorientation of chromosomes in cell division 1)
- CEACAM1 (CEA cell adhesion molecule 1)
- GIT1 (GIT ArfGAP 1)
- KAT2A (lysine acetyltransferase 2A)
- PPP1R10 (protein phosphatase 1 regulatory subunit 10)
- AKAP5 (A-kinase anchoring protein 5)
- PIK3R1 (phosphoinositide-3-kinase regulatory subunit 1)
- PPP1R3G (protein phosphatase 1 regulatory subunit 3G)
- RPA2 (replication protein A2)
- PPP1R9B (protein phosphatase 1 regulatory subunit 9B)
- ROS1 (ROS proto-oncogene 1, receptor tyrosine kinase)
- KCNN4 (potassium calcium-activated channel subfamily N member 4)
- STRN (striatin)
- SKAP1 (src kinase associated phosphoprotein 1)
- MAP3K5 (mitogen-activated protein kinase kinase kinase 5)
- MVP (major vault protein)
- PTPRT (protein tyrosine phosphatase receptor type T)
